Organism: Saccharomyces cerevisiae S288C
Source: Gene Ontology annotations
Aspect: biological process
Evidence codes: IMP mutant phenotype

Genes annotated directly (1):
- PUG1 (Pug1p): involved in, IMP PMID:18326586

GO term: heme transmembrane transport
The process in which heme, any compound of iron complexed in a porphyrin (tetrapyrrole) ring, is transported from one side of a membrane to the other by means of some agent such as a transporter or pore.
Identifier: GO:0035351
Synonyms: heme membrane transport
Parent terms: is a heme transport; is a iron ion transmembrane transport
